Set: revision
Species: Homo sapiens
Database: Harmonizome dataset GeneRIF Biological Term Annotations
Set type: biological term
Association: gene-biological term associations from literature-supported statements describing functions of genes
Measurement: association by literature curation

Genes (9):
ASXL1, BCL2, BCL2L11, CALR, CD5, FLT1, KDR, TLR9, VEGFA
